Organism: Drosophila melanogaster
Source: singleCellBase
Tissue: Eye

Markers, PMID 32431014 (10):
- twl (twirl)
- htl (heartless)
- meso18E (meso18E)
- CG18557 (uncharacterized protein)
- Act87E (Actin 87E)
- CG9593 (uncharacterized protein)
- lncRNA:CR45361 (long non-coding RNA:CR45361)
- croc (crocodile)
- Act57B (Actin 57B)
- Him (Holes in muscle)

Cell type: Twi+ cells, Eye
Papers: Identification of genomic enhancers through spatial integration of single-cell transcriptomics and epigenomics
